Organism: Mus musculus
Source: miEAA, GO Annotations indirect mature

microRNAs (11):
mmu-miR-340-5p, mmu-miR-33-5p, mmu-miR-26a-5p, mmu-miR-758-3p, mmu-miR-33-3p, mmu-miR-17-5p, mmu-miR-223-3p, mmu-miR-9-5p, mmu-miR-301b-3p, mmu-miR-425-5p, mmu-miR-144-3p

microRNA set: high-density lipoprotein particle assembly (GO:0034380)
